Gene list: ubiquitin-protein transferase activity
Species: Homo sapiens
Database: Harmonizome dataset GO Molecular Function Annotations 2023
Description: Catalysis of the transfer of ubiquitin from one protein to another via the reaction X-Ub + Y --> Y-Ub + X, where both X-Ub and Y-Ub are covalent linkages. (Gene Ontology, GO_0004842)
Link: http://amigo.geneontology.org/amigo/term/GO:0004842
Set type: molecular function
Association: gene-molecular function associations from curated gene annotations
Measurement: association by literature curation

Genes (413):
ASB1, TRIM49, TOPORS, AREL1, MYLIP, TNFSF13B, UBR5, FBXO4, SIAH2, HECTD1, SH3RF1, RNF130, RNF186, RNF40, UBE2L6, RNF4, MIB1, UBE2D3, ANAPC4, CCAR1, TRIM24, RNF126, UBR4, FBXL3, NEDD4,
RNF114, TSPAN17, RNF220, TRIM6, RNF151, BRCA1, UBR1, FBXL5, LOC646862, UBE2Q2, MGRN1, AMFR, SIAH1, FBXO44, CNOT4, UBE3D, RNF144A, MKRN2, BIRC8, ANKIB1, RNF149, HECTD3, TRIM21, DTX1, RNF7,
RNF214, FBXO25, BIRC6, RNF223, MDM2, TRIM15, FBXL6, HERC5, UHRF1, TRIM2, RNF14, RAG1, PPP1R11, RNF123, TRIM13, RNF133, TRIM58, RNF8, UBE2B, FBXW2, RFPL4A, CBLL1, TRIM38, ARIH1, LOC122319436,
NEURL2, STUB1, UHRF2, UBE2M, CBLC, FBXO24, CBLB, BRAP, MYCBP2, TRIM28, RNF208, RNF135, RNFT2, CUL4A, CHFR, RNF2, RFFL, TRIM14, FBXO7, TMEM129, LNX2, C10orf90, TRIM43B, UBR3, RNFT1,
TRAF3IP2, RNF175, IRF2BPL, MARCHF11, TRIM64B, NEURL4, TRIM26, UBE2O, BIRC2, ZNRF2, ZNRF4, PELI3, CUL5, ITCH, SH3RF2, RNF148, RNF38, FBXW8, UBR2, PEX12, SYVN1, NHLRC1, HECW1, RNF213, NSMCE1,
ASB2, KLHL13, TRIM52, BIRC3, UBE2D1, TRIM43, MARCHF2, FBXO3, RNF39, FBXO9, OBI1, KCTD10, UBE2N, TRIM17, TAF1, TRIM31, DTX2, TRIM69, UBE2E1, RBBP6, UBE2J1, KCTD13, LONRF3, ARK2C, TRIM49C,
NEURL1, NT5C2, SMURF1, TRIP12, TRIM74, CBLL2, TRIM49D1, TRIM25, BTRC, MARCHF1, TRIM3, TRIM73, FBXO17, RNF181, LTN1, TRIM71, RLIM, RNF167, TRAIP, TRAF2, RNF19B, TRAF7, TRIM61, TRIM44, FBXL14,
BIRC7, RNF138, ZFP91, ANAPC11, RNF11, PPIL2, RC3H2, TRIM72, UBE2D4, TRIM36, UBE2W, UBE2L5, FBXL22, CDC42, RFWD3, RNF139, UBE2NL, RMND5A, UBE2QL1, DDB2, RNF113A, HUWE1, RNF183, TRIM64, MSL2,
TNFAIP3, UBE2L3, MALT1, TRIM33, FBXO11, TTC3, MAGEL2, KLHL21, COP1, RNF217, TRIM9, TRIM40, TRIM54, PELI2, RNF166, DCST1, TRIM32, ZNF738, TRIM59, IRF2BP1, ZNRF1, TRIM55, UBE2T, RNF185, RNF34,
MARCHF3, TRIM62, RNF5, FBXO27, PRKN, ZNRF3, LOC122513141, RNF152, ASB12, RNF122, NEDD4L, VPS18, MARCHF8, FBXO21, RNF150, RNF19A, RFPL4B, VPS11, ERCC8, TRIM23, UBE2S, WWP1, RNF157, RBCK1, RNF13,
RNF41, TRIM47, RNF121, MARCHF9, DTX4, MDM4, TRIM7, RNF215, RNF180, VHL, FBXW11, PELI1, UBE2E2, LRSAM1, RNF169, RNF187, RNF168, KLHL42, RCHY1, UBE2G1, HERC6, MARVELD3, TRIM51, TRIML1, FBXO6,
LONRF1, RNF20, TRIM45, HERC2, HERC4, TRIM35, MKRN1, TRIM10, RNF26, RNF112, MAEA, TRIM5, RFPL4AL1, RNF141, RNF103, TRIM64C, BARD1, RNF128, UBE2R2, UBE2Z, MKRN3, NEURL1B, UBE2K, MEFV, ARK2N,
DTX3L, UBE2A, ASB4, UBE2J2, TNFAIP1, MARCHF4, LNX1, RNF10, TRIM37, PEX10, RFPL3, SMURF2, RNF144B, RNF6, TRIM60, UBE3C, RC3H1, FANCL, BSPRY, CDC23, SH3RF3, HACE1, UBE2D2, UBE2C, HERC3,
TRIM77, FBXO22, KLHL20, RNF216, XIAP, TRIM41, PDZRN3, RNF125, WWP2, TRIM65, TRIM75, RNF44, CUL2, RNF146, HECTD2, TRIM50, KLHL9, TRIM8, RNF43, FBXO2, SIAH3, RFPL1, NHLRC3, NCCRP1, UBE2G2,
RPGR, FBXL21P, RNF111, RNF25, UBA7, LMO7, TRIM27, LONRF2, HERC2P3, TRIM39, TRIM22, MUL1, RING1, CUL9, TRIM68, MKRN4P, RNF182, TRAF6, UBE3A, TRIM51G, GID4, ARIH2, CDC34, PEX2, MARCHF6,
RSPRY1, CBL, TRIM34, TRAF3, DZIP3, SHARPIN, TRIM11, KCMF1, UBE2E3, LOC284023, UBE3B, TRIM4, RMND5B, SHPRH, TRIM49B, PRPF19, TRIM56, RBX1, HECW2, NFX1, RNF115, MARCHF5, ZNF598, TRIML2, FBXO10,
MIB2, RFPL2, HLTF, UBE2H, BFAR, BCOR, TRIM63, RNF31, MEX3C, UBE2Q1, TRIM48, PJA2, CUL3
